abnormal eyelid fusion
Rattus norvegicus, Rat Genome Database, Mammalian Phenotype annotations

anomaly in the process by which the upper and lower eyelids are joined during development

Identifier: MP:0009263
Synonyms: abnormal blephara fusion; abnormal blepharon fusion; abnormal eye lid fusion; abnormal palpebra fusion; abnormal palpenrae fusion
Parent terms: is a abnormal eyelid development

Genes whose perturbation gives this phenotype (1):
- Frem2 (FRAS1 related extracellular matrix 2): PMID:21756877
